Organism: Homo sapiens
Source: Enrichr library Rummagene signatures
Set type: gene sets mined from supplementary tables of open-access papers
Resource: https://rummagene.com/

Labelled down (589):
BBC3 POLL SMAD4 ARSG SNX18 STAT2 RNF216 GOLGB1 JAKMIP2 RENBP SECISBP2 RALGAPB RANBP6 MTR CTSK CFAP206 RALGAPA1 RNF214 RICTOR SPPL2B SIRT3 AMDHD2 APOBR NUB1 FBXO32
H3C15 CREBBP BET1L BCL6 HMOX1 DCAF5 SLC35G4 ARHGAP35 ADCY4 ARHGEF6 KLF12 GOLGA4 CHIC1 SNRNP70 SNURF HEXIM1 MIMS2 KCNA3 PGA3 BBS1 SECISBP2L D2HGDH ITGAE ARGLU1 PRH1
IL10RB PRAP1 PXN SLC25A46 ATP10D DECR1 CD44 AKAP9 DYNC1H1 AMFR NDUFB8 PTPN22 CLIP4 OPTN BOD1L1 PPP1R3E GPA33 ACSS1 HNRNPA1L3 SPDYE4 SFXN3 IST1 ENGASE GARRE1 NDRG1
CRBN WHRN PCID2 MAN1B1 TLE5 SHPRH ABRAXAS1 ARMCX4 CCDC17 C2CD2 CACNA2D2 MGAT4B CEP68 BRWD3 ECHDC2 DYNC2H1 GGA2 H1-0 SNAP23 RASD1 RNF113A FBXO25 MED23 CCDC125 INVS
DTX3 SERINC3 PTPN13 MRNIP GALNT10 APOL2 CCNG2 CEP350 SAP25 CXCR6 SNRNP35 SMURF2 GABARAPL3 ITFG1 ARHGAP15 RFX3 FAM229A OMA1 PLAG1 CSGALNACT1 P2RX7 ADRB2 PSEN1 FBXO34 RRAGD
PCM1 FBXL20 MAGED2 CLPX PPARD ABTB3 SDCCAG8 CALML3 RFFL CSGALNACT2 ARB2A CGB5 CEP70 GFPT2 RAB40C RGP1 NUCB2 BAZ2B SCAF11 GAA MAN2B2 HNRNPA1 ADAMTS10 SKIL RC3H2
NR1D2 DGCR2 NSUN6 ERGIC3 AKT3 KDM5A GIPR DNAJC5 PIK3C3 SLC35F5 EPHB6 SLC9B1 CA11 HEATR5B HECA KMT2E KDM3B CTSA SNN MT-ND6 MC1R HIVEP2 GNS AKAP8L APOL3
REPIN1 APOL4 OXT FAM185A MLLT10 BTG1 HMBOX1 MRPL30 SARM1 ANKHD1 INPP5A PDCD6IP SLC5A3 ANKHD1-EIF4EBP3 SUGP2 DNAJB14 PRB3 PRKACB PACS2 LEPROTL1 IKBKB PKD1 NOL4L ISG20 ABCA2
PLPPR2 ADAT2 RETREG2 TENT2 PLCL2 SRSF5 CNNM2 SESN1 ARHGDIB ANKRD12 ANKRD44 PCMTD1 EFCAB3 LONP2 SLC35E2B POLR2J LIPT1 SARAF SLFN12L ATG14 HEATR9 CBX4 MAPK8IP3 L3MBTL1 PGA5
FBXL4 MADD PTPRJ LIME1 COQ8B PIGL APH1B RB1CC1 SCAMP1 JAK1 ARID4B PRDM2 PHF3 MAD1L1 SLFN12 SLC35G3 MRPL41 GABARAPL1 LRRC2 GALNS SETD2 MTMR3 CCDC28A SLC35E2A PPP1R12B
MEGF10 CDK17 KCTD11 IER2 LAMTOR4 RREB1 CHFR ITGA4 MTRF1 HECTD4 SEPSECS STXBP5 OBP2A CGB7 RPS6KA3 KDM2B AGAP2 KDM8 SLC12A6 CD4 ORAI2 AFF4 CREBRF KIFC2 ASMT
PHF1 ABCA5 UMAD1 OAS1 ARRDC3 DNHD1 COX14 PLEKHG3 CORO2A ACAD10 ATF7IP ELMOD3 MR1 IDS MAP3K3 CELF6 SMPD1 SMCR8 SAP30L BMF GTF2IRD2B CAPN7 PHC1 PTTG1IP KLF3
ABCC5 RNF169 FLVCR2 MBTD1 ANKRA2 RBM38 CSNK1G2 EEF1AKMT3 PRB2 FBXO3 PRB1 CDC40 STRIP1 CYB561D2 HNRNPU SNX14 PCIF1 FCHSD1 ID3 EXOC1 MFGE8 DNAJC16 CASTOR3P DBT HSPA2
KAT6B RNPC3 RUFY3 GTF2IRD2 PNRC1 OGA CLEC2D ERGIC1 GIMAP5 RNF103-CHMP3 PFKFB3 SLC25A3 DNAAF9 KIT CDR2 RNF10 GRK2 ABR ERCC5 GNG7 HACL1 PPWD1 SIRT7 KLHDC1 OBSCN
NEK1 CUX1 NAP1L4 CTSD APOL1 DOP1A EIF4E3 RSBN1 POU5F1B KIAA0319L PRH2 MAX HECTD3 RABGAP1 EDAR ARHGAP9 CD3E MARCHF8 IKZF5 SH3YL1 KANSL3 GLIPR1 CUBN CD96 SH3BGRL
PIBF1 CTSB PANK4 NLRC5 ELK3 MKLN1 PRKD2 ERN1 SLC6A16 ALG13 DDX6 GPR21 CRLF2 AKAP10 KLHL28 PIK3R1 LHB SGPP1 ANXA11 PI4KA CCDC93 PLEKHF1 CHIC2 COG5 ACP6
OSBPL2 SRSF11 MNMIP1 ELF1 SELENON ANKRD13D INPP4A CALHM2 BBS9 ATG2B CNNM3 FBXO44 BIRC6 NOG MARCHF6 CABP4 RFX8 FLCN MTHFR ARMH2 ABCC10 RAB11FIP4 STARD9 ERBIN RABGEF1
PRKCH CC2D1B GUCA2A CCDC14 CCSER2 CRY2 KRTAP5-2 FBP1 H3C2 CSAD RRAGB FYCO1 FOXO4 ADPRM SMG1 CGB3 AK1 FRAT2 CGB8 ANKH SAFB2 ABHD13 SLC35G6 CCDC91 LSS
AKAP13 KRTAP5-7 MAP1LC3B NAGPA GATAD1 CCNL2 MIB2 MRTFA COG3 CASTOR2 GPCPD1 SAMTOR ANKAR ATP9B IDNK SULT1B1 MSL2 SPATA25 GYPC CLSTN1 BMAL1 KANSL1 KRTAP5-10 PGA4 FBRSL1
REST CAMK2G SRPK2 OTUD1 BSDC1 MOAP1 CLDND1 POLR2J2 GNA13 DIS3L2 LAPTM5 HBP1 GIT2 PDP1 DOCK8 ITSN2 OR1E3 SBK1 NF1 MAN1A2 H3C14 ERMAP ARID1B ABHD4 CFAP36
ST6GALNAC2 KANSL1L WASHC3 PGM2L1 PLD1 COQ10A COG6 CD3G CNST IRF9 CHD6 SLC35G5 BBS4 PEX1 KMT2A PDE3B PLPP6 TRMO H6PD CHMP3 CPEB2 KLRB1 SIRT1 CEBPZOS PINK1
CWF19L2 NCOR1 SIAE CGB1 NAAA SLC27A1 ESYT2 KIAA0825 MAP1LC3B2 RSF1 GTF2I GALK2 EDEM2 ACBD4 OBP2B HSH2D BCR IDUA FMNL1 METTL3 ATP2B4 MFAP3 OR1E1 CYB561D1 CENPC
DNAJB1 CLK1 SCRN2 LPIN2 RELCH IER5L PIK3CB HNRNPA1L2 IGFLR1 ANKRD27 MARK3 PDE9A CD47 SPG7 CGB2 KLHL21 KMT2C DET1 ITPR2 H3C13 EXOC4 FBXL5 POU5F1 CA5B RASSF3
RBM43 POMT1 CDK13 PLEC DNASE1L1 ATRX PIGG ASH1L CRIPT CUTA MECP2 CDC42SE1 POLR2J3 PRB4

Gene list: PMC5464771-elife-23190-fig1.xlsx-Venn Analysis - Down-Regulated-937 Elements Included Exclusively In 100 kPa
Study: PMC5464771
